Organism: Homo sapiens
Source: Harmonizome dataset Pathway Commons Protein-Protein Interactions
Set type: interacting protein
Association: protein-protein associations from low-throughput or high-throughput protein-protein interaction data
Measurement: association by data aggregation

Genes (130):
RFC1, PCLO, UBC, CLASP1, TNXB, NPLOC4, ZNF300, SLC25A10, ADGRF5, AHCTF1, SLC27A4, DDX41, GTPBP2, TRIM23, MSH6, ALB, E2F1, NUP93, INTS6, DDB1, PMM1, INTS5, SP1, KRT1, RB1,
SHOC2, ATP1A1, HNRNPU, SMPD4, AGPAT5, ZNF148, MSH2, HSPA5, DOCK8, HSPA6, MATR3, CTNNB1, ENOX2, CEBPZ, RPS3, MYO1B, TECR, PHC2, LBR, CPT1A, ALPI, LZTR1, NOTCH3, ACADS, AFG3L2,
NUP98, E2F2, NCAPG, HELLS, TMEM33, WRN, INTS3, PARP1, STT3A, TRRAP, HADHA, IMMT, UBA52, TCF7L2, E2F4, HSPA9, NOC2L, RHOT2, KAT2A, LRPPRC, NUMA1, IMPA1, XRCC5, KDM1A, SLC25A6,
SCD, DHCR7, MYBBP1A, MYO6, MYO1C, HECW2, SLC25A4, NOLC1, SUN2, XRCC6, ZC3H11A, E2F6, AKAP8, DHX9, RBSN, LMNA, SMARCA1, NAT10, PGAP1, PRKDC, SLC25A3, TRIM28, ZBED4, ATP2A2, KRT14,
RPS27L, EEF1A1, POLG, SLC2A1, SLC16A3, MAPK3, CCDC9, SLC25A5, E2F3, DHX33, TCERG1, HLTF, TFRC, NUP205, EFTUD2, SEC61A1, DDX21, ATAD3A, LRRK2, GPAM, RAB13, RHOT1, NUCLEOLIN, GPD2, NDUFS1,
NRF1, KRT9, SFMBT1, ITGB1, CTNNA1

Gene set: L3MBTL3
l(3)mbt-like 3 (Drosophila).  (NCBI Entrez Gene Database, 84456)
Link: http://www.ncbi.nlm.nih.gov/gene/84456
